Organism: Xenopus laevis
Source: Gene Ontology annotations
Aspect: molecular function
Evidence codes: IEA electronic annotation

Genes annotated directly: enables, IEA (4):
uts2r.L, uts2r.S, uts2rl.L, uts2rl.S

GO term: urotensin II receptor activity
Combining with urotensin II to initiate a change in cell activity.
Identifier: GO:0001604
Parent terms: is a G protein-coupled peptide receptor activity
